Organism: Homo sapiens
Source: miEAA, GO Annotations indirect mature

microRNAs (44):
hsa-miR-335-3p, hsa-miR-7106-5p, hsa-miR-24-3p, hsa-miR-4433b-3p, hsa-miR-6730-5p, hsa-miR-133a-3p, hsa-miR-5681a, hsa-miR-4452, hsa-miR-1321, hsa-miR-4775, hsa-miR-26b-5p, hsa-miR-17-5p, hsa-miR-6129, hsa-miR-6130, hsa-miR-149-3p, hsa-miR-6809-3p, hsa-miR-4284, hsa-miR-124-3p, hsa-miR-766-5p, hsa-miR-5696, hsa-miR-6133, hsa-miR-5571-5p, hsa-miR-488-3p, hsa-miR-8061, hsa-miR-1305,
hsa-miR-6127, hsa-miR-6785-5p, hsa-miR-1249-5p, hsa-miR-4753-3p, hsa-miR-3682-3p, hsa-miR-106b-5p, hsa-miR-500a-5p, hsa-miR-183-3p, hsa-miR-93-5p, hsa-miR-4739, hsa-miR-4756-5p, hsa-miR-4760-5p, hsa-miR-6797-5p, hsa-miR-335-5p, hsa-miR-4510, hsa-miR-6883-5p, hsa-miR-4729, hsa-miR-21-5p, hsa-miR-4728-5p

microRNA set: outward rectifier potassium channel activity (GO:0015271)
